# choroideremia

Organism: Homo sapiens
Source: Harmonizome dataset HPO Gene-Disease Associations
Set type: phenotype
Association: gene-phenotype associations by mapping disease genes to disease phenotypes
Measurement: association by data aggregation

OMIM mapping confirmed by DO. [SN]. (Human Disease Ontology, DOID_9821)

Genes (11):
- TMEM98 (transmembrane protein 98)
- PORCN (porcupine O-acyltransferase)
- PRPH2 (peripherin 2)
- MFRP (membrane frizzled-related protein)
- BEST1 (bestrophin 1)
- NOD2 (nucleotide binding oligomerization domain containing 2)
- CHM (CHM Rab escort protein)
- IMPG1 (interphotoreceptor matrix proteoglycan 1)
- UBE3B (ubiquitin protein ligase E3B)
- GNAQ (G protein subunit alpha q)
- EPHA2 (EPH receptor A2)

Link: http://compbio.charite.de/hpoweb/showterm?id=HP:0001139
